Relations of Homo sapiens PPIL4 in curated interaction databases, through Pathway Commons

PPIL4 interacts with ACE2 (BioGRID) [PMID 36057605]; ACTC1 (BioGRID) [PMID 30890647]; AKR7L (BioGRID) [PMID 33961781]; AMMECR1 (IntAct/BioGRID) [PMID 26186194, 28514442]; ARHGAP12 (BioGRID) [PMID 32203420]; ARHGAP21 (BioGRID) [PMID 32203420]; ARHGEF16 (BioGRID) [PMID 32203420]; ARHGEF4 (BioGRID) [PMID 32203420]; ARHGEF40 (IntAct/BioGRID) [PMID 32203420]; ATF1 (BioGRID) [PMID 25192599]; ATXN2L (BioGRID) [PMID 24981860]; BRD4 (BioGRID) [PMID 31239290, 32416067]; C1orf35 (BioGRID) [PMID 24981860]; CAPN12 (BioGRID) [PMID 33961781]; CBX4 (BioGRID) [PMID 24981860]; CCAR2 (BioGRID) [PMID 26344197]; CCNF (BioGRID) [PMID 36114006]; CCNT1 (IntAct/BioGRID) [PMID 24981860]; CCNT2 (BioGRID) [PMID 24981860]; CDC14A (BioGRID) [PMID 28675297]; CDK9 (BioGRID) [PMID 24981860]; CELF1 (BioGRID) [PMID 29395067]; CHERP (IntAct/BioGRID) [PMID 22365833]; CIAO1 (IntAct/BioGRID) [PMID 23891004, 24981860]; CIT (BioGRID) [PMID 31586073].
PPIL4 interacts with CKAP4 (BioGRID) [PMID 24981860]; COIL (BioGRID) [PMID 34079125]; CPSF1 (BioGRID) [PMID 24981860]; CPSF6 (BioGRID) [PMID 24981860]; CPSF7 (BioGRID) [PMID 24981860]; CSNK1D (BioGRID) [PMID 24981860]; CSNK1E (BioGRID) [PMID 24981860]; CSNK2A2 (BioGRID) [PMID 35271311]; CTTN (BioGRID) [PMID 24981860]; CUL3 (BioGRID) [PMID 35563538]; DCAF13 (BioGRID) [PMID 24981860]; DDRGK1 (BioGRID) [PMID 32807901]; DDX23 (BioGRID) [PMID 34079125]; DDX42 (BioGRID) [PMID 24981860]; DDX56 (BioGRID) [PMID 24981860]; DDX6 (BioGRID) [PMID 24981860]; DENND2D (BioGRID) [PMID 35831314]; DHX40 (BioGRID) [PMID 33961781, 34079125]; DHX8 (BioGRID) [PMID 34079125]; DLG2 (IntAct/BioGRID) [PMID 32296183]; DPF2 (BioGRID) [PMID 28533407]; E2F4 (BioGRID) [PMID 35253629]; EIF5A (BioGRID) [PMID 24981860]; ELAVL1 (BioGRID) [PMID 29395067]; EMC2 (IntAct/BioGRID) [PMID 26496610].
PPIL4 interacts with EP300 (BioGRID) [PMID 33742100]; ETV6 (IntAct/BioGRID) [PMID 35140242]; FAM133A (BioGRID) [PMID 33961781]; FAM76B (BioGRID) [PMID 24981860]; FBXW7 (BioGRID) [PMID 33658012]; FIP1L1 (BioGRID) [PMID 24981860]; FUS (BioGRID) [PMID 25192599]; GLUD1 (BioGRID) [PMID 24981860]; GMIP (BioGRID) [PMID 32203420]; GRB7 (BioGRID) [PMID 32360748]; H4C1 (IntAct) [PMID 30021884]; H4C11 (IntAct) [PMID 30021884]; H4C12 (IntAct) [PMID 30021884]; H4C13 (IntAct) [PMID 30021884]; H4C14 (IntAct) [PMID 30021884]; H4C15 (IntAct) [PMID 30021884]; H4C16 (IntAct) [PMID 30021884]; H4C2 (IntAct) [PMID 30021884]; H4C3 (IntAct) [PMID 30021884]; H4C4 (IntAct) [PMID 30021884]; H4C5 (IntAct) [PMID 30021884]; H4C6 (IntAct) [PMID 30021884]; H4C8 (IntAct) [PMID 30021884]; H4C9 (IntAct) [PMID 30021884]; HECTD1 (BioGRID) [PMID 29511261].
PPIL4 interacts with HEXIM1 (IntAct/BioGRID) [PMID 24981860]; HTRA4 (IntAct/BioGRID) [PMID 31470122]; HTT (BioGRID) [PMID 35831314]; IMPDH2 (BioGRID) [PMID 34079125]; ITSN2 (BioGRID) [PMID 32203420]; JMJD6 (IntAct/BioGRID) [PMID 28514442, 33961781]; KDF1 (BioGRID) [PMID 32239614]; LATS1 (BioGRID) [PMID 35941108]; LMNA (IntAct/BioGRID) [PMID 29568061, 34079125]; LMNB1 (BioGRID) [PMID 34079125]; LRPAP1 (BioGRID) [PMID 24981860]; LRRK2 (IntAct) [PMID 31046837]; LUC7L2 (IntAct/BioGRID) [PMID 24981860, 28514442]; MECP2 (BioGRID) [PMID 24981860]; MEPCE (BioGRID) [PMID 24981860]; METTL17 (BioGRID) [PMID 24981860]; MFAP1 (BioGRID) [PMID 24981860]; MMGT1 (IntAct/BioGRID) [PMID 26496610]; MTMR4 (BioGRID) [PMID 28675297]; MYC (BioGRID) [PMID 29467282, 36424410]; NAGK (IntAct/BioGRID) [PMID 28514442]; NCBP3 (IntAct) [PMID 32960270]; NDC80 (IntAct/BioGRID) [PMID 24981860]; NONO (BioGRID) [PMID 24981860]; NPM1 (BioGRID) [PMID 23402259].
PPIL4 interacts with NSRP1 (BioGRID) [PMID 24981860, 33961781]; NTRK1 (BioGRID) [PMID 25921289]; NUDT21 (BioGRID) [PMID 24981860]; NUFIP2 (BioGRID) [PMID 24981860]; NXF1 (BioGRID) [PMID 29395067]; ORC6 (IntAct/BioGRID) [PMID 26186194, 28514442]; PAX6 (IntAct/BioGRID) [PMID 32296183]; PES1 (IntAct/BioGRID) [PMID 28514442]; PIP4K2A (BioGRID) [PMID 24981860]; PLEKHA4 (BioGRID) [PMID 31091453]; POLR1G (BioGRID) [PMID 34079125]; POP1 (BioGRID) [PMID 24981860]; PPP1CA (BioGRID) [PMID 24981860]; PPP1R10 (BioGRID) [PMID 24981860]; PPP2R5C (BioGRID) [PMID 35831314]; PRKCZ (BioGRID) [PMID 29491746]; PRKN (BioGRID) [PMID 35256949, 35509820]; PRMT1 (BioGRID) [PMID 34728620]; PRP4K (BioGRID) [PMID 24981860]; PRPF38A (BioGRID) [PMID 24981860]; PRPF40A (BioGRID) [PMID 24981860]; PSMD3 (BioGRID) [PMID 26344197]; PSPC1 (BioGRID) [PMID 24981860]; PTCH1 (BioGRID) [PMID 26885983]; RAB3IL1 (IntAct/BioGRID) [PMID 26186194, 28514442].
PPIL4 interacts with RAF1 (BioGRID) [PMID 36244648]; RARA (BioGRID) [PMID 23402259]; RBFOX2 (BioGRID) [PMID 34133714]; RBM15B (BioGRID) [PMID 24981860]; RBM25 (BioGRID) [PMID 24981860]; RBM39 (BioGRID) [PMID 28302793]; RCL1 (BioGRID) [PMID 24981860]; RECQL4 (BioGRID) [PMID 29229926]; RPL23A (BioGRID) [PMID 24981860]; RPS19 (BioGRID) [PMID 24981860]; RPSA (BioGRID) [PMID 24981860]; SART1 (BioGRID) [PMID 24981860]; SF3B4 (BioGRID) [PMID 24981860]; SFPQ (BioGRID) [PMID 24981860]; SLX4 (BioGRID) [PMID 37071664]; SMAD5 (BIND/IntAct/BioGRID/HPRD) [PMID 15231748]; SNRNP27 (IntAct/BioGRID) [PMID 28514442]; SOX6 (IntAct/BioGRID) [PMID 35140242]; SP100 (IntAct/BioGRID) [PMID 24981860]; SPIN1 (BioGRID) [PMID 24981860]; STAU1 (BioGRID) [PMID 30948266, 36232890]; SUOX (BioGRID) [PMID 33961781]; TACO1 (BioGRID) [PMID 24981860]; TAF2 (BioGRID) [PMID 24981860]; TAS2R42 (BioGRID) [PMID 33961781].
PPIL4 interacts with TBK1 (BioGRID) [PMID 37506885]; TERF2IP (BioGRID) [PMID 34079125]; TMA16 (IntAct/BioGRID) [PMID 28514442]; TOP1 (BioGRID) [PMID 24981860]; TOX4 (BioGRID) [PMID 24981860]; TRIM67 (BioGRID) [PMID 36215168]; TTC29 (IntAct/BioGRID) [PMID 28514442]; UBR5 (BioGRID) [PMID 31365120]; USP7 (IntAct/BioGRID) [PMID 19615732, 26496610, 30367141, 30804394]; WDR82 (BioGRID) [PMID 24981860]; XPO1 (BioGRID) [PMID 26673895]; XRCC3 (IntAct/BioGRID) [PMID 26496610]; XRCC6 (BioGRID) [PMID 30585729]; YY1 (BioGRID) [PMID 24981860]; ZRANB1 (BioGRID) [PMID 35944360].